Organism: Homo sapiens
Source: ChEA3 tissue library, circulatory
Content: genes co-expressed with the factor in samples of this tissue

Co-expressed genes (300):
EREG, P2RY10, RP11-325O24.5, ZNF157, CD247, CALM1P1, RPL23AP89, RP11-67P15.1, AC098614.1, RP11-553E24.1, UGT2B4, BATF, RPL11P5, FASLG, BIK, AC093826.1, RPL23AP69, RP11-346C16.4, AC073610.5, RP5-1052M9.1, WNT10A, AL645728.1, RPL17P2, CXCR6, RPS7P6,
RP11-377K22.2, CTD-2218G20.1, RP11-389O22.4, AC079922.2, AC093142.2, SNRPFP1, ZSCAN10, RUNX3, PIK3R6, RPL6P27, RP3-507I15.1, CD2, RP11-269C4.1, ASZ1, RPS20P21, RP5-1106E3.1, NEU4, SUN3, AL049758.2, RPS27P25, FAUP2, WFDC8, RPL12P47, AC090602.2, LINC03040,
GZMK, RPL34P1, RP1-249H1.3, RP11-402P6.3, RP11-402P6.4, AC002075.4, RP11-10F11.4, EXD1, ICOS, RPS20P1, RPL34P6, RP11-486A14.1, AC098831.4, ELOCP29, MIA, AL355480.4, RPL37P25, CTC-340A15.1, NCF1C, RP11-388B24.4, AP001052.1, RP11-345J4.6, RP11-416H1.1, RPS20P24, RPL34P18,
AC093106.6, RP11-302F12.4, RPL23AP38, NBPF17P, RP11-332E4.1, CTD-2186M15.1, FAM178B, RPS27P22, CALM1P2, PAEP, NBPF2P, RPS27P14, SH2D2A, AC145141.1, ATP5MKP1, AC079741.2, SAP18P2, RP11-20O24.1, RP11-283C24.2, IGHVII-44-3, MORF4L1P5, RP11-405L18.4, FANCD2OS, CTD-3193K9.1, RP11-19G24.2,
RPL23AP19, AC019129.1, RP4-654H19.2, RP11-445N18.3, AC009413.2, RP11-543P15.1, H3P44, RP11-325E5.4, ATP1B4, AC007383.6, CIR1P1, IGHVII-23-1, RPL23AP73, BCL11B, AC004953.1, RP11-6C10.1, RP11-339A11.1, SLC39A5, ARL6IP1P2, RP11-218F4.2, RP11-216N21.2, RP11-69L16.5, RP11-53I6.1, RPL31P50, RPL34P34,
PTMAP8, RP3-476K8.4, CREM, RPL37P15, TERB1, RP11-25I15.1, AP000936.1, RP11-193H5.8, RP5-1174J21.1, RP3-423B22.5, TPSB2, HMGN2P10, RPL31P28, RP11-347C18.1, RP1-273G13.2, WASHC2EP, RP11-174N3.4, ODCP, PA2G4P4, COX7A2P2, DBIP1, RP1-232L24.1, CTB-2L9.1, RP11-1079K10.1, ELOCP2,
RP5-837I24.5, AC013404.1, AL049794.1, RPS20P10, RPL18AP15, RPS18P13, KRT8P30, RP11-415I12.1, RP11-402L1.12, RPL21P43, RPL34P31, RPL10P3, RPL7P60, RP11-383G6.4, RP11-79E3.1, GZMA, RPL32P28, ELOBP2, RP11-208P4.1, RPL10P14, RP11-351E7.2, RP11-75L1.2, ANKRD39, EEF1DP6, DTHD1,
RP11-435F13.2, RP5-1099D15.1, CTB-47B8.1, RP11-543B16.1, RP11-289K10.1, RP11-115A15.2, RP5-882O7.1, RPS20P2, CTB-1048E9.7, RP11-57C19.2, NDUFB9P2, RP11-227H15.7, SMIM35, RP5-875O13.6, RP11-302F12.1, CTD-2061E19.1, SRRM1P3, TMPRSS3, RPS15AP17, CD48, RP13-198D9.4, ZEB2P1, RP11-416L21.1, RPL30P5, EIF4A1P13,
RPL37AP8, RPL34P3, KRT42P, CD96, RPL17P51, CNBD2, SLC36A3, AC007347.1, AC009362.2, RP11-434J24.2, RP11-1042B17.2, RP11-156G14.6, RPS15AP18, RPL23AP27, HDC, NPM1P27, RP11-390K5.1, AC133965.1, CORO1A, RP11-175B9.3, AC007325.1, FAUP1, RP11-366M4.1, RPL3P13, RP4-799P18.5,
AC024082.4, ELOCP33, EEF1A1P41, RPL30P11, AP000354.2, AC025750.5, TTLL10, RP11-360D2.2, RPL17P22, RPL21P122, RP3-370M22.8, CCL5, TMSB4XP2, MGC2752, RP11-496H15.2, CCDC28A-AS1, GPR183, RPL36AP55, RP1-181J22.1, FAM133CP, GJB2, PIWIL1, RPS27P23, RP11-1042B17.1, RP11-435P24.2,
FBXW10, RP11-234N17.1, OR4A14P, CTD-3214H19.12, DIRAS2, GZMB, STAT4, RP11-195C7.2, RPS17P2, RPL31P7, RPS17P5, NKG7, CTC-425K20.1, RPS19P3, RPL31P35, TMPRSS7, RPL24P8, RGS2, RPS15AP11, SHCBP1L, AL928654.7, CD6, ELOBP1, SPATA31A7, CTD-2301A4.1,
RP11-126M14.1, RP11-55K22.2, RPSAP12, COXFA4L3, RP4-814D15.2, RP11-318C24.1, IL10, RPL34P27, RP1-161C16.1, RPL23AP16, RPL7P29, H3-5, AC079354.6, RPSAP21, RPL37P4, PHOSPHO2, RPS3AP42, AL132640.1, RPL21P66, CST7, RGPD1, TPRG1, RP4-612B15.2, FRMD8P1, UBBP1

Transcription factor: PBX4 (PBX homeobox 4)
